deoxyhypusine monooxygenase activity
Saccharomyces cerevisiae S288C, Gene Ontology annotations

Catalysis of the reaction: protein N6-(4-aminobutyl)-L-lysine + donor-H2 + O2 = protein N6-((R)-4-amino-2-hydroxybutyl)-L-lysine + acceptor + H2O.

Identifier: GO:0019135
Synonyms: deoxyhypusine hydroxylase activity
Parent terms: is a monooxygenase activity; is a oxidoreductase activity, acting on paired donors, with incorporation or reduction of molecular oxygen; is a catalytic activity, acting on a protein
Aspect: molecular function
Evidence codes: IBA biological aspect of ancestor; IDA direct assay; IEA electronic annotation; IMP mutant phenotype

Genes annotated directly (1):
- LIA1 (deoxyhypusine monooxygenase): enables, IDA PMID:16371467; IMP PMID:16371467; IEA; IBA
